Organism: Homo sapiens
Source: miEAA, miRTarBase mature

microRNAs (48):
- hsa-miR-1205
- hsa-miR-1249-5p
- hsa-miR-1273h-5p
- hsa-miR-1321
- hsa-miR-149-3p
- hsa-miR-1909-3p
- hsa-miR-192-5p
- hsa-miR-215-5p
- hsa-miR-30b-3p
- hsa-miR-3150b-3p
- hsa-miR-3192-5p
- hsa-miR-320a-3p
- hsa-miR-331-3p
- hsa-miR-3689a-3p
- hsa-miR-3689b-3p
- hsa-miR-3689c
- hsa-miR-4292
- hsa-miR-4510
- hsa-miR-4683
- hsa-miR-4685-5p
- hsa-miR-4728-5p
- hsa-miR-4739
- hsa-miR-4756-5p
- hsa-miR-4779
- hsa-miR-4784
- hsa-miR-508-5p
- hsa-miR-520a-5p
- hsa-miR-525-5p
- hsa-miR-558
- hsa-miR-6127
- hsa-miR-6129
- hsa-miR-6130
- hsa-miR-6132
- hsa-miR-6133
- hsa-miR-6722-3p
- hsa-miR-6779-5p
- hsa-miR-6780a-5p
- hsa-miR-6785-5p
- hsa-miR-6791-5p
- hsa-miR-6797-5p
- hsa-miR-6799-5p
- hsa-miR-6836-5p
- hsa-miR-6837-5p
- hsa-miR-6883-5p
- hsa-miR-6888-5p
- hsa-miR-7106-5p
- hsa-miR-7113-5p
- hsa-miR-765

microRNA set: HES6
